Organism: Homo sapiens
Source: Harmonizome dataset GeneRIF Biological Term Annotations
Set type: biological term
Association: gene-biological term associations from literature-supported statements describing functions of genes
Measurement: association by literature curation

Genes (19):
ALPL, CCNA2, CDK2, CXCL10, CXCL8, CYP2D6, CYP2E1, FLT3, GP6, HLA-DRB1, HSPB1, IFNL3, KIR2DL5A, KLF10, LRP5, PAFAH1B1, SLC29A1, SLC6A4, SYVN1

Gene set: nonresponse
